Gene list: Intercalated disc
Species: Homo sapiens
Database: Enrichr library Jensen COMPARTMENTS
Set type: proteins located in a subcellular compartment
Resource: http://compartments.jensenlab.org/

Genes (47):
- ACTN1 (actinin alpha 1)
- AKAP6 (A-kinase anchoring protein 6)
- ANK2 (ankyrin 2)
- ANK3 (ankyrin 3)
- ANKRD23 (ankyrin repeat domain 23)
- ATP1A1 (ATPase Na+/K+ transporting subunit alpha 1)
- ATP1A2 (ATPase Na+/K+ transporting subunit alpha 2)
- ATP1B1 (ATPase Na+/K+ transporting subunit beta 1)
- CAMK2D (calcium/calmodulin dependent protein kinase II delta)
- CAV3 (caveolin 3)
- CDH2 (cadherin 2)
- CTNNA1 (catenin alpha 1)
- CTNNA3 (catenin alpha 3)
- CTNNB1 (catenin beta 1)
- CXADR (CXADR cell adhesion molecule)
- DES (desmin)
- DLG1 (discs large MAGUK scaffold protein 1)
- DSG2 (desmoglein 2)
- DSP (desmoplakin)
- FGF13 (fibroblast growth factor 13)
- FHOD1 (formin homology 2 domain containing 1)
- GJA1 (gap junction protein alpha 1)
- GJA5 (gap junction protein alpha 5)
- GJC1 (gap junction protein gamma 1)
- HAMP (hepcidin antimicrobial peptide)
- ITGB1 (integrin subunit beta 1)
- JUP (junction plakoglobin)
- KCNA5 (potassium voltage-gated channel subfamily A member 5)
- KCNJ11 (potassium inwardly rectifying channel subfamily J member 11)
- KCNJ2 (potassium inwardly rectifying channel subfamily J member 2)
- MYH1 (myosin heavy chain 1)
- NRAP (nebulin related anchoring protein)
- OBSL1 (obscurin like cytoskeletal adaptor 1)
- PAK1 (p21 (RAC1) activated kinase 1)
- PGM5 (phosphoglucomutase 5)
- PKP2 (plakophilin 2)
- RANGRF (RAN guanine nucleotide release factor)
- SCN1B (sodium voltage-gated channel beta subunit 1)
- SCN4B (sodium voltage-gated channel beta subunit 4)
- SCN5A (sodium voltage-gated channel alpha subunit 5)
- SLC8A1 (solute carrier family 8 member A1)
- SLC9A1 (solute carrier family 9 member A1)
- TJP1 (tight junction protein 1)
- TMEM65 (transmembrane protein 65)
- VAMP5 (vesicle associated membrane protein 5)
- VCL (vinculin)
- YWHAH (tyrosine 3-monooxygenase/tryptophan 5-monooxygenase activation protein eta)
